Compound: TOCLADESINE
Species: Homo sapiens
Database: Probes & Drugs

Targets (4):
- PDE4A (phosphodiesterase 4A): biochemical pActivity 4.44
- PDE4B (phosphodiesterase 4B): biochemical pActivity 4.44
- PDE4C (phosphodiesterase 4C): biochemical pActivity 4.44
- PDE4D (phosphodiesterase 4D): biochemical pActivity 4.44
